TO175T HAEMATOPOIETIC AND LYMPHOID TISSUE
Homo sapiens, Enrichr library Cancer Cell Line Encyclopedia

Set type: genes highly expressed in a cancer cell line relative to other lines
Resource: https://portals.broadinstitute.org/ccle/home

Genes (165):
A2M, ABCA8, ABCA9, ABI3BP, ACAN, ACTC1, ADAM33, ADAMTS2, ADCY4, ADGRD1, ADGRL4, ADRA2A, ATOH8, ATP10A, BGN, BST1, C11orf87, C3orf80, CALHM5, CCDC190, CCDC3, CD248, CEMIP, CERCAM, CLDN11,
CLEC3B, CMKLR2, COL15A1, COL5A3, COMP, COX7A1, CPZ, CRHBP, CRLF1, CXCL12, CYGB, DCN, DYNLT5, EBF2, EGFLAM, ELN, EMX2, EMX2OS, EN1, ENG, FAM43A, FBLN1, FBLN2, FBLN5, FGL2,
FHIP2A, FMOD, FNDC1, FOSB, FOXE1, FOXS1, FRMPD4, FZD4, GREM1, GREM2, GSTM5, HAPLN3, HAS1, HECW2, HHIP, HOXC8, HSPB2, HSPB6, HSPB7, HSPG2, IGFBP1, INMT, IRAG1, ISLR, ITGA11,
ITGA8, ITGBL1, KCNN2, KCNS2, KRTAP1-5, LIMS2, LINC00619, LMOD1, LOC100130705, LOC100134259, LOC100505491, LOC100507165, LOC100507632, LOC100652798, LOC100652951, LOC729420, LRP1, LRRC2, LRRC32, LRRN4CL, LTBP2, MBNL1-AS1, MEDAG, MEOX2, MFAP5,
MFGE8, MMP19, MN1, MRGPRF, MXRA8, MYOCD, MYOZ2, NAALADL1, NFATC4, NGF, NPR2, NR4A1, OLFM2, OPCML, OR10C1, OR1A1, OSR1, PALM, PAMR1, PAPPA2, PARD3B, PDGFRB, PENK, PGBD3, PHLDB1,
PI16, PLAC9, PLCL1, PLPPR4, PODN, POSTN, PRELP, PRRT1, PRRX1, PRRX2, PTGIS, RGS7BP, SBSN, SBSPON, SCRG1, SCUBE3, SERPING1, SFRP2, SFRP4, SGCA, SGCG, SLIT3, SNED1, SSTR1, STGC3,
STMN2, SULF1, SYNPO2, SYT15, TMEM119, TNS1, TNS2, TP53I11, TRPC4, TTTY14, TWIST2, VENTXP1, VSTM4, WNT2, ZNF423
